camptodactyly-tall stature-scoliosis-hearing loss syndrome
Mus musculus, Alliance of Genome Resources disease annotations

A syndrome characterized by camptodactyly, tall stature, scoliosis, and hearing loss that has material basis in partial loss of function in the FGFR3 gene on chromosome 4p16.

Identifier: DOID:0111160
Synonyms: camptodactyly, tall stature, and hearing loss syndrome; CATSHLS; CATSHL syndrome; FGFR3-RELATED CATSHL SYNDROME
Parent terms: is a autosomal genetic disease; is a bone development disease; is a syndrome; is a Hearing Loss; is a Congenital Hand Deformities
Evidence codes: IEA electronic annotation

Associated genes (1):
- Fgfr3 (fibroblast growth factor receptor 3): implicated via orthology, IEA based on FGFR3 (Hsa), fgfr3 (Dre)
